# PMC5581455-40246 2017 Article 117.nxml--Up Genes

Organism: Homo sapiens
Source: Enrichr library Rummagene signatures
Set type: gene sets mined from supplementary tables of open-access papers
Resource: https://rummagene.com/

Labelled up (18):
- ARPC5 (actin related protein 2/3 complex subunit 5)
- BATF2 (basic leucine zipper ATF-like transcription factor 2)
- C4BPA (complement component 4 binding protein alpha)
- CTSG (cathepsin G)
- FOLR2 (folate receptor beta)
- FOLR3 (folate receptor gamma)
- IFI27 (interferon alpha inducible protein 27)
- IFI27L1 (interferon alpha inducible protein 27 like 1)
- IFI27L2 (interferon alpha inducible protein 27 like 2)
- IFI44L (interferon induced protein 44 like)
- IFIT1 (interferon induced protein with tetratricopeptide repeats 1)
- IFIT1B (interferon induced protein with tetratricopeptide repeats 1B)
- IFIT3 (interferon induced protein with tetratricopeptide repeats 3)
- MX1 (MX dynamin like GTPase 1)
- MX2 (MX dynamin like GTPase 2)
- MYOM2 (myomesin 2)
- RSAD2 (radical S-adenosyl methionine domain containing 2)
- S100B (S100 calcium binding protein B)

Study: PMC5581455
